GO term: actin filament bundle assembly
Species: Candida dubliniensis CD36
Database: Gene Ontology annotations
Description: The assembly of actin filament bundles; actin filaments are on the same axis but may be oriented with the same or opposite polarities and may be packed with different levels of tightness.
Identifier: GO:0051017
Parent terms: is a cellular component assembly; is a actin filament bundle organization
Child terms with annotated genes: parallel actin filament bundle assembly (1)
Aspect: biological process
Evidence codes: IEA electronic annotation

Genes annotated directly (1):
- SAC6 (fimbrin): acts upstream of or within, IEA

Further genes annotated to more specific terms (1):
MYO2
